microRNA set: GGCUGGG
Species: Homo sapiens
Database: miEAA, miRBase Seed family mature

microRNAs (2):
hsa-miR-4505 hsa-miR-5787
